Brain SNB-19 BTO:0003761 P001899
Homo sapiens, Enrichr library ProteomicsDB 2020

Set type: proteins with high abundance in a cell line or tissue by mass spectrometry
Resource: https://www.proteomicsdb.org/

Genes (434):
AAAS, ABCD1, ABCD3, ABHD11, ACAA1, ACAD9, ACADVL, ACO2, ACOT9, ACP2, ACSL3, ACTBL2, ACTG1, ADAM15, ADAM9, ADAT1, AGPS, AHDC1, AIFM1, AK3, ALDH18A1, ALDH3A2, ALG3, ALKBH7, ANXA2,
APMAP, ARB2A, ARHGAP39, ARHGEF17, ARMC10, ATP10D, ATP1A1, ATP1B1, ATP1B3, ATP6AP1, ATP6AP2, ATXN1L, AXL, B3GAT3, B4GALT5, B4GALT7, BAHD1, BARD1, BCAM, BCL2L12, BCOR, BSG, C5, C9orf43, CALD1,
CALR, CALU, CAMLG, CANX, CAPS, CASZ1, CBFA2T2, CCDC47, CD320, CD44, CD70, CDH13, CDH2, CEND1, CENPS, CEP250, CHP1, CHST14, CKAP4, CLGN, CLPTM1, CLPX, CLTA, CNN3, CNP,
CNPY4, COL14A1, COLGALT1, COQ9, CPNE2, CPQ, CROT, CRTAP, CRYZ, CS, CSPP1, CTDNEP1, CTNNAL1, CTNND1, CUL7, CYB5R1, CYB5R3, DCAKD, DCBLD2, DCXR, DDOST, DDRGK1, DEGS1, DEPDC7, DHCR24,
DHRSX, DLG1, EDIL3, EFEMP1, EI24, ELMOD2, ELOVL1, EMC2, EMC9, ENO1, EPC1, EPHX1, ERP44, ETFA, ETFB, EVI5, EVPL, EXT2, FAAH2, FAAP100, FAF2, FAHD2A, FAM20B, FAM3C, FASTKD2,
FBXO11, FBXW9, FCER1G, FH, FKBP9, FUBP1, FUBP3, FYCO1, G6PD, GALNT10, GBA1, GCLM, GDI1, GFRA1, GLB1, GLIPR1, GLS, GLUD1, GNA11, GNAI2, GNB1, GNB2, GOT2, GPC4, GPD2,
GPT2, GPX8, GRB10, GTF2IRD1, HADH, HASPIN, HNRNPK, HSD17B12, HSD17B4, HSPA13, HSPA9, HSPD1, IDH3A, IFRD1, IGF1R, IGFBP2, IGFBP7, IKBIP, IRAK1, ITGA3, ITGAV, ITGB8, ITM2B, KDM6A, KHSRP,
KTN1, LAMB2, LAMP2, LARP6, LATS1, LENG1, LETM1, LIMCH1, LIN7C, LMAN2, LMNA, LMTK2, LNPK, LONP2, LPCAT1, LPCAT2, LRPAP1, LRRC59, LSS, LYST, MAGT1, MAN1A2, MANSC1, MAPRE1, MARCHF5,
MARCKS, MAVS, MBNL2, MDH2, MED31, MEST, MINPP1, MMUT, MOXD1, MPDU1, MPP2, MRPL44, MTCH2, MTMR10, MXRA7, MYSM1, NAPA, NCEH1, NCLN, NDEL1, NDUFAF5, NF2, NFU1, NHERF2, NIPA1,
NIPSNAP2, NOMO1, NONO, NOTCH2, NRCAM, NRM, NRP2, NSDHL, NT5DC2, NT5DC3, NUDT19, NUDT21, OAT, OBSL1, OCIAD1, OCIAD2, ODF2, OPA1, OPA3, P3H1, P4HA1, P4HA2, P4HB, P4HTM, PAICS,
PALLD, PARP16, PCYOX1, PDE1C, PDIA3, PDIA4, PDIA6, PDLIM4, PEX13, PGRMC1, PGRMC2, PHF12, PHF21A, PHGDH, PICALM, PIGT, PIPOX, PLOD1, PLOD2, PLP2, PLXNA2, POFUT1, POFUT2, POLDIP2, POLI,
POM121C, POR, PPP1CB, PREB, PRKCSH, PSPC1, PTBP1, PTGFRN, PVR, QKI, QPCTL, RAB12, RAB14, RAB1B, RAB21, RAB2A, RAB33B, RAB5C, RAB6A, RAP2C, RCN1, RCN2, RDH11, RDH14, RDX,
REST, RETSAT, RGL2, RHOT1, RMND1, RNF5, RPN1, RPN2, RRAGA, RTN1, RTN4, SACM1L, SARNP, SCAMP1, SCAMP2, SCAMP3, SCARB2, SCCPDH, SDF4, SEC22B, SEC61A1, SEC62, SENP6, SEPTIN11, SETD1B,
SF3A3, SFPQ, SFXN1, SFXN3, SH3BP4, SIK2, SIX5, SLC12A4, SLC16A2, SLC1A5, SLC25A1, SLC25A10, SLC25A11, SLC25A13, SLC25A29, SLC25A3, SLC25A32, SLC25A5, SLC25A6, SLC27A1, SLC30A7, SLC39A7, SMPD1, SNTB2, SNX14,
SNX18, SPARC, SPRYD7, SPTBN2, SREBF2, SRPRB, SSR1, ST3GAL4, STARD13, STX12, STX16, SUCLA2, SUCLG1, SUMF1, SUPT6H, SV2A, SYNE1, TADA1, TARDBP, TBC1D8B, TBL1XR1, TBX3, TCHH, TFRC, TGFB2,
THAP2, THY1, TIMM17B, TIMM23, TIMM50, TIMP2, TKT, TMEM120A, TMEM123, TMEM165, TMEM214, TMEM259, TMEM38B, TMUB2, TMX1, TMX3, TNC, TNRC18, TNRC6C, TOMM40, TOMM70, TOR1AIP2, TOR1B, TP53, TPCN1,
TPM4, TRERF1, TRIM16, TRIM2, TRMT5, TRPS1, TSPAN10, TSPAN15, TTC19, TTC21B, TUSC3, TXNDC15, TXNDC5, UBE2G2, UBE2J2, UBIAD1, UBN2, UBXN4, UGGT2, UPP1, UQCRC1, USO1, USP40, UTS2, VAPB,
VDAC1, VDAC2, VLDLR, WARS2, YIF1B, ZBTB2, ZDHHC17, ZNF219, ZYG11B
